Organism: Homo sapiens
Source: Harmonizome dataset GO Molecular Function Annotations 2023
Set type: molecular function
Association: gene-molecular function associations from curated gene annotations
Measurement: association by literature curation

Genes (9):
- BRD1 (bromodomain containing 1)
- BRD4 (bromodomain containing 4)
- BRDT (bromodomain testis associated)
- CHD1L (chromodomain helicase DNA binding protein 1 like)
- HDGFL2 (HDGF like 2)
- PHF14 (PHD finger protein 14)
- PIH1D1 (PIH1 domain containing 1)
- TONSL (tonsoku like, DNA repair protein)
- ZZEF1 (zinc finger ZZ-type and EF-hand domain containing 1)

Gene set: histone reader activity
Link: http://amigo.geneontology.org/amigo/term/GO:0140566
